Organism: Homo sapiens
Source: DisGeNET, all sources
Class: Disease or Syndrome

Score 0.3 or more (2):
- NEU1 (neuraminidase 1)
- MCOLN1 (mucolipin TRP cation channel 1)

Score 0.1 to 0.3 (1):
CYP21A2

Score below 0.1, mostly text-mined (7):
GLB1 CTSA NEURL1 CHIT1 ERBB2 HPRT1 EGFL7

Disease: Type I Mucolipidosis
UMLS: C0268226
